Trf2 (TATA box binding protein-related factor 2)
Drosophila melanogaster, ChIP-Atlas target genes

Method: ChIP-seq peaks within 5 kb of the transcription start site, averaged over public experiments; at most 1,000 genes are listed

Genes ranked by mean peak score (1000):
kl-5, CG7747, Atg9, ORY, simj, CG8003, CG32066, Adi1, RpL6, CG1774, tna, ben, Ste12DOR, zyd, CCY, CG11360, CG9171, CG7239, CG14005, mino, RpL4, Boh1, CG12259, BCAS2, RpS20,
CG17272, CG17271, CG17270, RpS11, CG8858, nolo, eEF2, CG2225, CG44666, CG43711, CG43710, CG43709, Sfp70A4, tara, Syx13, Srrm1, RpS4, Vps20, RpS16, CG4294, mRpS21, Droj2, CG9813, CG8870, plu,
RpS18, PCNA, CG8908, Rpn9, Hmgcr, Sur, RpL7, Ripalpha, Gpa2, CG34159, hh, robl37BC, RpL30, ox, mRpL18, Taz, Nacalpha, Dgkepsilon, CG12374, nSMase, hob, eIF1, RpL28, Larp4B, Tpc2,
RpL41, NaCP60E, Delta, RpLP2, Dolk, bys, RpS6, mRpL27, Secp43, RpL27A, ND-B8, Gs1l, CG15443, CG15435, lola, sty, Pss, Nubp2, CG13250, CG5346, CG33099, CG33093, tin, pre-mod(mdg4)-O, pre-mod(mdg4)-N,
pre-mod(mdg4)-AA, mod(mdg4), RpL36A, Megf8, CG7367, CCDC53, sgl, Mis12, CG9953, CG10064, ash2, His2B:CG33868, His2A:CG33865, His2A:CG33862, His2A:CG33850, His2A:CG33847, His2A:CG33844, His2A:CG33841, His2A:CG33838, His2A:CG33835, His2A:CG33832, CG6695, CG31126, CG31125, Paip2,
CG7381, CG7091, CG31342, mira, fax, Serinc, siz, klar, Hipk, Cypl, CG43072, BORCS6, Sirt2, CG4360, sta, rush, jigr1, inc, Zmynd10, RpS12, Adk2, SteXh:CG42398, msi, Tif-IA, TFAM,
RpL21, EloB, CG5412, CG14442, CG14441, CG14440, RpL5, CG17490, btn, RpL14, Nelf-E, Efa6, Dph5, CSN6, CG6937, CG6282, CG5989, CG33107, CG9826, CG3649, ppk28, mtDNA-helicase, RpS2, CG4829, Bka,
eEF1alpha1, ERp60, chn, mts, Rack1, vari, CG9328, pico, RpL36, Nup205, Mybbp1A, Hinfp, CG13364, Sox15, RpS23, CG8468, RpS5a, Chchd2, fz3, RpL22, mei-P22, mRpL50, Spt5, RpL18, RpL11,
Pep, Neos, EloC, CG43085, CG14829, BHD, Arl6, Sec13, RpS3, RpL24, CG7110, drn, CG4408, CG16957, CG10859, ATPsynCF6, Srrm234, RpL23A, RabX5, CG7974, CG13930, l(2)k09913, Urod, Smyd4-1, RpL31,
Map60, Fib, CG43659, CG3085, CG1827, CG12929, Art7, mEFG1, CG13784, Synj, GlcT, CG2921, CG11475, CG11474, RpS26, Rm62, CG10280, dgt1, Zip99C, RpS9, RpS8, Rcc1, CG7824, CG3408, Egfrap,
CG33703, CG33702, CG33523, CG15514, Sf3b3, CG42554, CG42553, CG13901, CG13887, ubl, koi, SdhB, CG31861, CG15237, pan, RpS3A, RpL13, Dref, CG5850, gry, CG32276, CG32271, CG14966, Spec2, RpL13A,
CG31551, Dph4, mRpL44, Snr1, RpL35A, POLDIP2, PEK, GNBP2, GNBP1, Capr, CG44422, CG2201, spen, ND-15, His4:CG33909, His4:CG33905, His4:CG33903, His4:CG33901, His4:CG33889, His4:CG33887, His4:CG33885, His4:CG33883, His4:CG31611, His3:CG33866, His3:CG33863,
His3:CG33860, His3:CG33857, His3:CG33854, His3:CG33851, His3:CG33848, His3:CG33845, His3:CG33842, His3:CG33839, His3:CG33836, His3:CG33833, His3:CG33815, His3:CG33812, His3:CG33809, His3:CG33806, His3:CG33803, His3:CG31613, His2B:CG33910, His2B:CG33902, His2B:CG17949, His2A:CG33829, His2A:CG33826, His2A:CG33823, His2A:CG33820, His2A:CG33817, His2A:CG33814,
His2A:CG33808, His2A:CG31618, His1:CG33831, His1:CG33828, His1:CG33825, His1:CG33822, His1:CG33819, His1:CG33816, His1:CG33813, His1:CG33810, His1:CG31617, Pus10, CG3436, CG33635, RpS27A, LSm-4, Ir31a, Ip259, CG17768, snRNP-U1-70K, Sumo, sip2, RapGAP1, Coprox, CG6912,
CG42788, stx, ras, kel, mbl, east, PIG-K, CG40472, shg, mRpL54, cpa, Cht8, CG15653, bic, CG17574, Balat, CG4537, CG34183, Lrch, CLIP-190, spo, dom, CG33655, CG30394, Alp9,
Alp10, CG7763, ida, Ubi-p63E, Sc2, Gr63a, Ccz1, Lamtor4, CG6966, VhaPPA1-2, VhaPPA1-1, RpS5b, CG9550, CG9547, CG31637, ZnT86D, RpS25, CG6689, CG4820, Arl4, trbl, l(1)G0320, RpS28b, CG32700, CG15317,
swi2, rdgBbeta, jumu, bib, Lac, CG44838, CG3552, CG3437, CG3434, CG31406, Cpsf6, CG43059, milt, His1:CG33864, His1:CG33852, His1:CG33849, His1:CG33846, His1:CG33843, His1:CG33840, His1:CG33837, His1:CG33807, His1:CG33804, His1:CG33801, Src64B, HDAC1,
CG32246, His3:CG33830, His3:CG33827, His3:CG33824, His3:CG33821, His3:CG33818, Dyrk2, Tango11, HmgD, CG30403, CG30398, pbl, MFS9, CG8281, Tmem43, lncRNA:CR32368, RpS30, CG8777, Nadk2, Ctu1, CG15696, Boot, arm, CG6999, Ldaf1,
CG32801, CG32708, CG32706, CCT2, topi, qtc, mub, Whamy, RpS29, RpL37A, RpL37-1, CG12947, chb, AsnS, Ac78C, kra, kmg, Sirt1, SecS, DnaJ-H, jing, His2B:CG33904, His2B:CG33898, His2B:CG33896, His2B:CG33894, His2B:CG33892,
His2B:CG33890, Diap1, atos, cu, Tctp, SdhC, elm, MED27, His2B:CG33908, His2B:CG33906, His2B:CG33900, His2B:CG33888, His2B:CG33886, His2B:CG33884, His2B:CG33880, His2B:CG33878, His2B:CG33870, CG4229, Rnp4F, Mcm3, mRpL34, Rho1, Dg, CG8414, eEF1beta,
Rbp4, Psi, Hrb87F, CG6429, CG6426, CG6421, B52, Inx3, pAbp, RpL19, Phk-3, CG3776, cGlr2, CG2765, RpL15, Sry-delta, Sry-alpha, RpL32, CG7943, puc, CG1142, Pka-R1, Muc26B, CG31639, Smyd5,
Oga, Nelf-A, CG3337, cyp33, RpL18A, MESR4, CG34194, eIF1A, Vps39, RhoGAP71E, CG7656, CG7142, senju, eIF3h, Rpn11, Nepl3, His3.3A, CG9121, CG14036, Btk, trn, Uba1, Icmt, elg1, Trs20,
SsRbeta, Sap130, Pgm1, CG32110, Atg1, SmD3, Rox8, Pisd, Oda, CG6000, CG5986, CG34232, Atg6, nito, mthl1, mRpS17, Septin5, SNRPG, RpS19a, Rok, Nop60B, CG2915, CG2906, CG14764, MESR3,
IFT46, Atac2, pyd, Ste:CG33247, Ste:CG33245, Ste:CG33244, Ste:CG33243, Ste:CG33242, Ste:CG33241, Ste:CG33240, Ste:CG33239, Ste:CG33238, Ste:CG33237, Ste:CG33236, pre-lola-G, robo2, Top2, CG10026, pelo, jvl, hoip, eff, dup, SRPK, Pka-C1,
CG31710, app, Pbgs, Mbs, CG32100, und, mtTFB2, Taf11, Mical, CG4017, CG3909, CG11722, RpS7, CycE, CecB, CecA2, CecA1, Anp, lectin-33A, aub, RpL9, Nup154, CG3225, CG15628, nero,
awd, CG1910, CG1896, Tbca, Tat, Shc, RpS17, MTF-1, cnn, Golgin97, RpS15, Notum, CG4927, CG30062, phyl, babo, Tom7, L, Inx2, CG8230, CG8229, CG33199, Tm1, CG45218, RpL24-like,
Exd2, Dtd, CG5281, CG5276, Ste:CG33246, CG15200, CG18063, Traf4, ytr, gbb, eIF6, ast, S, CG12511, Atg4a, AGO1, CG40228, sqd, rin, ush, hppy, yin, nmo, Shrm, Pop4,
HP4, CG8209, CG8042, ptc, Zn72D, Taf4, sle, ifc, eIF4A, chic, Pez, Neurl4, Frl, Cpr, CG6833, CG13484, CG12818, Bruce, corto, oaf, baf, Slh, Cka, rdx, dsx-c73A,
CycB3, cno, SpdS, Prosbeta2R2, Calr, CG9427, CG8319, CG1116, opa, cora, RpL34b, Or85f, Nup93-1, Clic, CG9356, CG8135, CG8132, CG7137, CG34117, aus, BBIP1, p23, nmdyn-D7, Nepl12, Dhc1,
Sfp79B, RpS15Aa, RpLP0, CG7139, CG7133, CG7130, CG15747, N, Pits, wg, tomboy40, bin3, spri, odd, Socs36E, CG5783, CG17681, CG15155, Tango5, CG15211, Ip6k, BTBD9, Atg8a, atl, Wsck,
Syx18, CG7879, Tmep, CG12003, Ubc87F, Sin3A, Amph, ttk, Sec61alpha, Daxx, CG9536, tsr, sei, gammaSnap1, trh, srl, eIF3a, Tsp96F, SppL, Lipt2, CG14650, CG1074, msn, dos, bonsai,
Ugt317A1, RpS24, RpL8, Cdk9, stol, CG3732, CG2852, cpo, HmgZ, CNBP, CG9849, GrlHz, CG3788, zld, Smg6, CG32847, CG31115, CG16959, rau, CG44574, CG12679, eEF5, RpL39, RpL12, Rap2l,
Gp150, CG46302, CG40439, CG18518, ppk29, Skp2, CG9776, CG14645, CG13563, CG1103, snf, dhd, Unc-115a, TrxT, Cdk7, CG4198, CG3323, CG17764, x16, nop5, Wee1, Hrb27C, CG32829, retm, koko,
frj, Wdr37, Vti1b, Vha100-2, Gnpnat, Dr, CIA30, CG7601, CG7156, 14-3-3epsilon, RpL40, CG3702, Rpn13, CtsL1, CG42806, oc, shrb, mas, eIF2gamma, alc, Su(var)3-9, Set, Prp38, Ero1L, CG8788,
CG44286, CG18675, CG15561, CG14864, CG12054, ATPsynO, ATPsynC, mod, krz, Itgbn, CG42238, bug, bdg, Diap2, Fsn, Dp, CG4646, CG4630, CG17059, hth, CG4020, Act5C, His4:CG33881, His4:CG33879, His4:CG33877,
His4:CG33869, Gdi, CG33298, inaD, eIF3l, Ulp1, RpL23, RpL10Ab, Nrx-IV, Clamp, CG5946, CG32099, CG32095, CG14195, CG13531, CG13177, CG11597, ec, noc, rib, ppk6, Sgf29, Rsph9, Polr2J, RpL29,
Rel, Nmdmc, Mst85C, Kdm2, HipHop, Hacl, CycA, Cat, CG9752, CG7264, CG43064, Arms, CG42594, CG30392, CG15141, CG14073, CG10505, His2B:CG33882, D, bves, Ype, VhaAC45, Ubr1, Tim9a, Stt3A,
Rbp1-like, PAN3, Ire1, Hr39, Gnptab, CG4686, CG4572, CG32486, CG31626, CG1662, Mrm2, inv, Ptx1, His2B:CG33876, His2B:CG33874, His2B:CG33872, FER, mbc, link, kraken, drongo, bam, RpS27, RpS13, Roe1,
Pp2A-29B, Nup98-96, Nup37, Nup358, KCNQ, Inx7, Dscam1, CSN8, CG7627, CG4291, Nadk1b, CG13949, CG13334, His4:CG33875, His4:CG33873, His4:CG33871, His2A:CG33859, His2A:CG33856, His2A:CG33853, His1:CG33861, His1:CG33858, His1:CG33855, RpL38, unc-5, sprt,
smo, sli, sced, sage, mbm, mahe, gpp, geminin, ctp, akirin, Vha16-5, Ubr3, Sr-CII, Sh3beta, Rtnl1, RpS21, RpS14b, RpS14a, Pp2C1, PlexA, Pkc53E, Opbp, Nup107, NUCB1
